Gene set: 16717027-Table1
Species: Homo sapiens
Database: Harmonizome dataset GeneSigDB Published Gene Signatures
Study: PMID:16717027
Link: http://genesigdb.org/genesigdb/signaturedetail.jsp?signatureId=16717027-Table1
Set type: PubMedID
Association: gene-PubMedID associations by PubMedID of publication reporting gene signature
Measurement: association by data aggregation

Genes (7):
MMP12, NOXO1, SLC26A4, HSPA1B, SAA3P, NR1D1, CXCL5
